Hepatitis C
Homo sapiens, Comparative Toxicogenomics Database

Identifier: MESH:D006526

Marker or mechanism genes (17):
- C1QC (complement C1q C chain): PMID 35789393
- CCR5 (C-C motif chemokine receptor 5): OMIM 609532
- CD209 (CD209 molecule): PMID 27385120
- CD81 (CD81 molecule): PMID 17517063
- CYP2A6 (cytochrome P450 family 2 subfamily A member 6): PMID 8864187
- CYP2B1: PMID 8864187
- CYP3A4 (cytochrome P450 family 3 subfamily A member 4): PMID 8864187
- HFE (homeostatic iron regulator): PMID 15865084
- IFNG (interferon gamma): OMIM 609532
- IFNL3 (interferon lambda 3): OMIM 609532
- LOX (lysyl oxidase): PMID 16023247
- LOXL2 (lysyl oxidase like 2): PMID 16023247
- OPRM1 (opioid receptor mu 1): PMID 12937158, 17299060
- RIGI (RNA sensor RIG-I): PMID 20170495
- SCARB1 (scavenger receptor class B member 1): PMID 17517063
- TLR7 (toll like receptor 7): PMID 27385120
- TLR8 (toll like receptor 8): PMID 27385120

Therapeutic target genes (2):
- IFNA2 (interferon alpha 2): PMID 11010742, 11132533, 11981781, 15980766, 19302339
- LPL (lipoprotein lipase): PMID 17517063
